Disease: combined oxidative phosphorylation deficiency 28
Species: Homo sapiens
Database: GenCC gene-disease validity submissions
Identifier: MONDO:0014775

Genes (1):
- SLC25A26 (solute carrier family 25 member 26): strong (autosomal recessive, Genomics England PanelApp); strong (autosomal recessive, Labcorp Genetics (formerly Invitae)) PMID:1914832 PMID:26522469; supportive (autosomal recessive, Orphanet) PMID:26522469; strong (autosomal recessive, PanelApp Australia) PMID:26522469; 1 more
